# PMC7772531-mmc1.xlsx-DOWN GBM - UP ACBRI371-Morphine Addiction

Organism: Homo sapiens
Source: Enrichr library Rummagene signatures
Set type: gene sets mined from supplementary tables of open-access papers
Resource: https://rummagene.com/

Labelled up (13):
ADCY1 CACNA1A CACNA1B GABRA1 GABRA4 GABRB2 GABRB3 GNG7 KCNJ3 KCNJ9 OPRM1 PDE1B PRKCB

Study: PMC7772531
